Relations of Homo sapiens COL18A1 in curated interaction databases, through Pathway Commons

COL18A1 interacts with ADIPOQ (BioGRID) [PMID 33961781]; ADPGK (BioGRID) [PMID 33961781]; AHI1 (IntAct) [PMID 22623184]; ALPP (BioGRID) [PMID 33961781]; APP (IntAct/BioGRID) [PMID 19542224, 28514442]; ATF1 (BioGRID) [PMID 25192599]; BGN (BioGRID) [PMID 19542224]; C1QB (BioGRID) [PMID 33961781]; C1QC (BioGRID) [PMID 33961781]; C1QL4 (IntAct/BioGRID) [PMID 28514442, 33961781]; C1QTNF1 (BioGRID) [PMID 33961781]; C1QTNF7 (BioGRID) [PMID 33961781]; C1QTNF9 (IntAct/BioGRID) [PMID 26186194, 28514442, 33961781]; C1QTNF9B (BioGRID) [PMID 33961781]; C1orf54 (BioGRID) [PMID 33961781]; CAMKV (BioGRID) [PMID 33961781]; CCL3 (BioGRID) [PMID 33961781]; CCL3L1 (BioGRID) [PMID 33961781]; CCL3L3 (BioGRID) [PMID 33961781]; CCL4 (BioGRID) [PMID 33961781]; CCL4L1 (BioGRID) [PMID 33961781]; CCL4L2 (BioGRID) [PMID 33961781]; CFC1 (BioGRID) [PMID 33961781]; COL1A1 (BioGRID) [PMID 19542224]; COL4A1 (BioGRID) [PMID 19542224].
COL18A1 interacts with COL6A1 (BioGRID) [PMID 19542224]; COL8A1 (BioGRID) [PMID 33961781]; COL8A2 (BioGRID) [PMID 26186194, 28514442, 33961781]; COLGALT2 (BioGRID) [PMID 33961781]; COLQ (BioGRID) [PMID 33961781]; CRP (IntAct/BioGRID) [PMID 28514442, 33961781]; CTSL (HPRD) [PMID 10716919]; DEFA1 (IntAct/BioGRID) [PMID 28514442, 33961781]; DEFA1B (IntAct/BioGRID) [PMID 28514442, 33961781]; DNAJB9 (BioGRID) [PMID 33961781]; E2F4 (BioGRID) [PMID 35253629]; EPHA7 (BioGRID) [PMID 33961781]; ESR1 (IntAct/BioGRID) [PMID 31527615]; FBLN2 (HPRD) [PMID 10544250]; FBXO2 (BioGRID) [PMID 33961781]; FBXO6 (BioGRID) [PMID 22268729]; FGF4 (BioGRID) [PMID 33961781]; FHIP2A (IntAct) [PMID 34882091]; FUS (BioGRID) [PMID 25192599]; GPC1 (HPRD) [PMID 11336704]; GPC4 (HPRD) [PMID 11336704]; HNRNPD (BioGRID) [PMID 15231747]; HNRNPL (BioGRID) [PMID 28611215]; HSCB (IntAct/BioGRID) [PMID 28380382]; HSPA5 (BioGRID) [PMID 33957083].
COL18A1 interacts with IL5RA (BioGRID) [PMID 33961781]; ITCH (BioGRID) [PMID 26508657]; ITGA5 (HPRD) [PMID 11158588]; ITGAV (BioGRID) [PMID 19542224]; ITGB1 (BioGRID) [PMID 19542224]; KDR (BioGRID/HPRD) [PMID 12029087]; L1TD1 (IntAct) [PMID 25702638]; LAIR2 (BioGRID) [PMID 33961781]; LAMA1 (BioGRID) [PMID 19542224]; LATS1 (BioGRID) [PMID 35941108]; LIPH (BioGRID) [PMID 26186194]; MAPT (IntAct) [PMID 35063084]; MFAP4 (BioGRID) [PMID 33961781]; MMP2 (IntAct/BioGRID/HPRD) [PMID 12023034, 28514442, 33961781]; MMP9 (IntAct/BioGRID) [PMID 28514442, 33961781]; MYC (BioGRID) [PMID 35013218]; NR2C2 (BioGRID) [PMID 30463901]; OLFM4 (BioGRID) [PMID 26186194]; OPTN (BioGRID) [PMID 33545068]; OS9 (BioGRID) [PMID 33961781]; P4HA1 (BioGRID) [PMID 33961781]; P4HA2 (BioGRID) [PMID 33961781]; PDGFRA (BioGRID) [PMID 33961781]; PGAM5 (BioGRID) [PMID 31536960]; PLOD1 (IntAct/BioGRID) [PMID 28514442, 33961781].
COL18A1 interacts with PLOD3 (BioGRID) [PMID 33961781]; PRG2 (BioGRID) [PMID 33961781]; PTCH1 (IntAct/BioGRID) [PMID 26186194, 28514442, 33961781]; PYHIN1 (IntAct/BioGRID) [PMID 25665578]; RAF1 (BioGRID) [PMID 36244648]; RICTOR (BioGRID) [PMID 35973513]; RIGI (BioGRID) [PMID 32513696]; SCGB2A2 (BioGRID) [PMID 33961781]; SDF2L1 (BioGRID) [PMID 33961781]; SEC61B (BioGRID) [PMID 34079125]; SFTPA2 (BioGRID) [PMID 33961781]; SIAE (IntAct/BioGRID) [PMID 26186194, 28514442]; SPARC (BioGRID) [PMID 19542224]; TAFAZZIN (IntAct/BioGRID) [PMID 26186194, 28514442, 33961781]; TECPR1 (IntAct/BioGRID) [PMID 20562859]; TGM2 (BioGRID) [PMID 19542224]; TGOLN2 (BioGRID) [PMID 35696571]; THBS1 (BioGRID) [PMID 19542224]; TMEM25 (BioGRID) [PMID 26186194]; TNIP2 (BioGRID) [PMID 27609421]; TRIM11 (IntAct/BioGRID) [PMID 28514442, 33961781]; TRIM67 (BioGRID) [PMID 36215168]; TUBG1 (BioGRID) [PMID 23443559]; YAP1 (BioGRID) [PMID 30472188].
COL18A1 is in a complex with ITGA5 (CORUM) [PMID 12682293]; ITGB1 (CORUM) [PMID 12682293].